# retinal rod cell apoptotic process (GO:0097473)

Organism: Mus musculus
Source: miEAA, GO Annotations indirect mature

microRNAs (8):
- mmu-miR-124-3p
- mmu-miR-296-5p
- mmu-miR-3059-5p
- mmu-miR-3073a-5p
- mmu-miR-324-3p
- mmu-miR-433-3p
- mmu-miR-470-5p
- mmu-miR-686
